Compound: EPICATECHIN
Species: Homo sapiens
Database: Probes & Drugs

Targets (25):
- ALPG (alkaline phosphatase, germ cell): biochemical pActivity 4.29
- ALPL (alkaline phosphatase, biomineralization associated): biochemical pActivity 6.39
- APP (amyloid beta precursor protein): biochemical pActivity 5.28
- BACE1 (beta-secretase 1): biochemical pActivity 5.35
- CA1 (carbonic anhydrase 1): biochemical pActivity 5.63
- CA2 (carbonic anhydrase 2): biochemical pActivity 5.91
- CA3 (carbonic anhydrase 3): biochemical pActivity 5.05
- CA4 (carbonic anhydrase 4): biochemical pActivity 5.4
- CA6 (carbonic anhydrase 6): biochemical pActivity 5.36
- CYP3A4 (cytochrome P450 family 3 subfamily A member 4): biochemical pActivity 4.9
- GAA (alpha glucosidase): biochemical pActivity 5.0
- HSD17B10 (hydroxysteroid 17-beta dehydrogenase 10): biochemical pActivity 5.9
- IAP: biochemical pActivity 5.87
- KDM4E (lysine demethylase 4E): biochemical pActivity 4.8
- M18AAP: biochemical pActivity 5.86
- NFKB1 (nuclear factor kappa B subunit 1): biochemical pActivity 7.55
- NOS3 (nitric oxide synthase 3): biochemical pActivity 8.7
- PKM (pyruvate kinase M1/2): biochemical pActivity 5.88
- POLB (DNA polymerase beta): biochemical pActivity 4.73
- PTGS1 (prostaglandin-endoperoxide synthase 1): inhibitor; biochemical pActivity 4.91
- RAD52 (RAD52 DNA repair protein): biochemical pActivity 5.84
- SNCA (synuclein alpha): biochemical pActivity 6.1; cellular pActivity 4.52
- TAS2R39 (taste 2 receptor member 39): agonist
- TGR: biochemical pActivity 5.15
- TSHR (thyroid stimulating hormone receptor): biochemical pActivity 4.5
